MRF binding
Canis lupus familiaris, Gene Ontology annotations

Binding to Myogenic Regulatory Factor (MRF), a member of the basic Helix-Loop-Helix (bHLH) superfamily of transcription factors.

Identifier: GO:0043426
Parent terms: is a bHLH transcription factor binding
Aspect: molecular function
Evidence codes: IEA electronic annotation

Genes annotated directly: enables, IEA (4):
BHLHE40, BHLHE41, CREBBP, KDM1A
